ZNF367 (zinc finger protein 367)
Homo sapiens, ChEA3 tissue library, hematopoietic

Content: genes co-expressed with the factor in samples of this tissue

Co-expressed genes (300):
AC005176.1, VN1R87P, RTN4IP1, ADGRF3, HMGB2, RP11-456N14.6, RP11-205M3.1, ELAC1, CTD-2057J6.2, HSPA8P19, CDC25B, CENPU, PMS2P11, E2F1, RP11-290L1.6, RIMS3, RPL12P19, TRBV13, FNDC5, RP11-146E23.2, RP4-713B5.2, THAP4, RP11-293A21.2, RP11-486G15.1, SGSM3,
ANKRD20A7P, DHFR, RRM2, HSD3BP4, MED12, SPATA24, TMPO, CCNA2, RP11-302B13.5, AC006014.8, KIF4A, MRPL49, PLD2, RP11-359P18.1, MKI67, RUBCN, METTL3, GASK1A, NCAPG, AGRP, RP1-199J3.5, ABCB10, HMGN2, HASPIN, TMEM252,
RP11-577H5.1, CDCA8, NUSAP1, DEFB108B, CDK2, NPM1P52, ANGPTL5, BUB1B, RPS26P56, ZNF75D, ZBTB47, PCNA, E2F8, KIF11, RBM10, RP11-81H14.4, PTMA, IQGAP3, CHTF18, DNMT3L, SAP30L, PROB1, SMC4, DOK3, DUT,
AC008850.3, ANLN, RACGAP1, KCNMB2, RP11-281O15.7, TLCD4, RP11-460E7.9, KRT8P7, NSD2, KRT8P3, CDCA5, ALYREF, MCM6, DRICH1, SMG5, MCM2, DNAJA4, PPP1R12A, ANO9, CHAF1A, RP11-697E2.9, DEK, CLDN10, CTD-2116N17.1, APOOP4,
TRAJ23, ASF1B, C6orf136, HMGXB4, TPX2, TFDP1, RP4-592A1.2, SLC30A1, RP3-407E4.4, MRPS16, CTD-3107M8.1, HMGB1P20, ITGB1P1, CTC-523E23.10, AMMECR1L, ZSWIM6, SLC7A3, TOP2A, NCBP1, SHMT2, ARHGAP33, MMS22L, SELENOI, TYMS, RP11-15J10.9,
RECQL4, DLGAP5, H2AX, MYBL2, TWF1, VN1R42P, KIFC1, PIGQ, AC004854.5, PKMYT1, PPIAP14, CTD-2542C24.14, TRAPPC6B, SERPINH1P1, TRAV23DV6, TROAP, PKN3, ILF3, CALM3, PMS2P9, MKNK2, MFHAS1, TUBB, TRBV20-1, GAPDHP22,
HNRNPAB, SNRPEP3, PTMAP6, RP11-553E24.1, SIGLEC17P, EIF2AK1, GAPDHP55, HDGF, KDM6A, SUPT16H, SCML2, MCM4, SLC7A1, MXD3, GCDH, CTD-2182N23.1, SART1, PAF1, RMI2, PPP1CC, ZFP91, CDC6, ANKRD52, HNRNPD, SEPTIN14P12,
CDC27, EIF4EBP2, URM1, SPIN1, KRT8P8, RP4-654C18.1, HNRNPA3P13, KRT8P32, RAD51AP1, RP11-45D17.1, SPTA1, ADD2, TTC9, AC104650.1, TFRC, LMNB1, SMC1A, CXXC1, SLBP, CRYBA1, ARHGAP23, RP3-465N24.5, RP3-507I15.1, GLRX5, HNRNPL,
TAF15, MELTF, HNRNPH1P2, ABI1, AGTPBP1, OR2W6P, UBTF, TCF3, ODC1, HNRNPCP3, YBX1, RETREG2, RBM38, GS1-531I17.3, SRSF10, HMGN2P17, ARHGAP35, ZNF384, TTC7A, TOP1, FECH, MGAT5, CCNE1, LIG1, DCAF15,
CPOX, CDC25A, OR2A7, MTA2, DNMT1, HCFC1, IGHJ3, HMMR, TRBV12-2, UHRF1, PRKCE, AC128677.3, MASTL, MMAA, RPGR, EPHA8, ZNF354C, HNRNPA3P1, POLDIP2, TMPPE, KNTC1, RNF123, MAZ, ACHE, CDCA4,
NAA50, TEX14BP, BICD1P1, KHSRP, RBM15, HNRNPA3, PJVK, TTK, RP11-560I19.2, FKBP9P1, CAND1, NOP14, CTD-2315A10.1, PAQR4, TSPAN17, SLC4A1, HJURP, HIBADH, CDC7, SPTB, POMGNT2, UBE2C, UBE2V2P1, RP11-372E1.7, MRPL47,
EXO1, PRC1, DONSON, PDE8B, RPS2P44, MBOAT2, CDK1, TUBA1B, USP12PX, UHRF2, PAQR9, GAPDHP58, TACC3, NLGN3, HMGN2P7, ELMOD2, SACS, HIC2, GTPBP1, POLE, YBX2, NSUN7, FBXO4, CTD-2583A14.1, RP11-420C9.1
